Organism: Homo sapiens
Source: Human Phenotype Ontology gene annotations

Genes with this phenotype in their diseases (2):
- MYMK (myomaker, myoblast fusion factor): Carey-Fineman-Ziter syndrome 1 (OMIM:254940, 1/1)
- SYK (spleen associated tyrosine kinase): immunodeficiency 82 with systemic inflammation (OMIM:619381, 1/6)

Phenotype: Bowel irritability
Intermittent abdominal pain with diarrhea and/or constipation.
Identifier: HP:0033628
Parent terms: is a Abdominal symptom
